Organism: Arabidopsis thaliana
Source: Gene Ontology annotations
Aspect: molecular function
Evidence codes: EXP inferred from experiment; IEA electronic annotation

Genes annotated directly (1):
- AT4G19010: enables, EXP PMID:24838974; IEA

GO term: trans-cinnamate-CoA ligase activity
Catalysis of the reaction: (E)-cinnamate + ATP + CoA = (E)-cinnamoyl-CoA + AMP + diphosphate.
Identifier: GO:0106290
Parent terms: is a CoA-ligase activity
